GO0031622 positive regulation of fever generation
Mus musculus, miEAA, miRWalk GO mature

microRNAs (11):
mmu-let-7b-5p, mmu-miR-101a-3p, mmu-miR-122-5p, mmu-miR-125b-5p, mmu-miR-199a-3p, mmu-miR-19b-3p, mmu-miR-298-5p, mmu-miR-301b-3p, mmu-miR-351-5p, mmu-mir-483, mmu-miR-7b-5p
